GO term: phosphatidylcholine acyl-chain remodeling
Species: Sus scrofa
Database: Gene Ontology annotations
Description: Remodeling the acyl chains of phosphatidylcholine, through sequential deacylation and re-acylation reactions, to generate phosphatidylcholine containing different types of fatty acid acyl chains.
Identifier: GO:0036151
Synonyms: phosphatidylcholine acyl-chain remodelling
Parent terms: is a phosphatidylcholine metabolic process
Aspect: biological process
Evidence codes: IBA biological aspect of ancestor; IEA electronic annotation

Genes annotated directly (1):
- MBOAT2 (membrane bound O-acyltransferase domain containing 2): involved in, IBA; IEA

Genes annotated directly: involved in, IEA (7):
LPCAT3, NR1H3, LPCAT2, PLA2G2F, LPCAT4, MBOAT7, LPCAT1
